# Scarring alopecia of scalp

Organism: Homo sapiens
Source: Enrichr library DisGeNET
Set type: genes associated with a disease
Resource: https://www.disgenet.org

Genes (14):
- LAMC2 (laminin subunit gamma 2)
- GJB2 (gap junction protein beta 2)
- SAT1 (spermidine/spermine N1-acetyltransferase 1)
- CLDN1 (claudin 1)
- COL7A1 (collagen type VII alpha 1 chain)
- MFN2 (mitofusin 2)
- PLEC (plectin)
- COL17A1 (collagen type XVII alpha 1 chain)
- ITGB4 (integrin subunit beta 4)
- MMP1 (matrix metallopeptidase 1)
- MBTPS2 (membrane bound transcription factor peptidase, site 2)
- LAMB3 (laminin subunit beta 3)
- EBP (EBP cholestenol delta-isomerase)
- LAMA3 (laminin subunit alpha 3)
